Gene list: PMC6756218-41375 2019 465 MOESM9 ESM.xlsx-Blad1-Andersson AFF1 ACT Top200 UP
Species: Homo sapiens
Database: Enrichr library Rummagene signatures
Study: PMC6756218
Set type: gene sets mined from supplementary tables of open-access papers
Resource: https://rummagene.com/

Labelled up (199):
AARSD1, ABHD14A, ACY1, ADAM15, ADAM9, ADCK1, ADCY3, ADSL, AIMP2, ALDOA, ALG1, ALG1L2, APRT, APTX, ARHGAP32, ATAD3A, ATAD3B, ATAD3C, ATP5PD, B4GALT5, BABAM2, BMP3, BPHL, BRD9, C1QBP,
CCDC124, CCDC85B, CDC123, CIAPIN1, CNPY2, COA8, COPRS, COPS7A, COTL1, COX5A, CREG1, CRLS1, CTU2, CYCS, DAP3, DCPH1, DCTD, DDX56, DESI1, DNPH1, DPH6, EBNA1BP2, ECHS1, EEF1AKMT2, EIF2B1,
EIF3B, EIF3J, EIF4EBP1, EIF5A, EIF5AL1, EIF5B, ENO1, ERCC2, ETFB, EXOSC7, FAHD1, FAM162A, FAM174C, GATD3, GFUS, GPI, GRPEL1, HDDC2, HIGD2A, HIGD2B, HM13, HNRNPAB, HSPBP1, IFRD2, IGF2BP1,
INTS11, INTS9, JOSD2, JPT1, KXD1, LDHB, LRSAM1, LTV1, LYPLA2, MCU, MDH2, MLST8, MOCS2, MPHOSPH6, MRPL1, MRPL12, MRPL23, MRPL51, MRPL58, MRPS12, MRPS2, MRPS33, MRPS34, MTCH2, MTHFD1L,
MTX2, NAXE, NDUFA9, NDUFAB1, NDUFAF1, NDUFAF8, NDUFS2, NDUFS7, NDUFS8, NDUFV1, NFKBIL1, NHSL1, NIBAN2, NOL10, NOP10, NOPCHAP1, NT5DC3, NTMT1, NUDT5, OXA1L, PABPC4, PAK1IP1, PCID2, PDCD2L, PDCD5,
PDLIM7, PDSS1, PDXK, PES1, PFN1, PGAM1, PGAM4, PGLS, PIEZO1, PMPCA, PMVK, PNO1, PPARGC1B, PPP1R3G, PRELID1, PREP, PRMT7, PSMB5, PSMD12, PSMD4, PTGES3L-AARSD1, PUS1, PYCR3, RAB5IF, RARS1,
RMDN3, RPL8, RRP12, RTCB, SEC11C, SEC61A1, SIGMAR1, SLC1A3, SLC39A11, SMIM20, SPRED1, SPRED2, SPRY2, SRM, SRSF9, STOML2, STRADA, SURF1, SURF2, TBL3, THOC5, TIMM17A, TIMMDC1, TKFC, TMEM160,
TMEM230, TMEM53, TNFRSF10A, TNFRSF10B, TNFRSF10C, TNFRSF10D, TNFSF9, TOMM22, TOMM40, TOMM6, TOX, TPI1, TRIT1, TRMT6, TRMT61A, TRUB2, TUFM, TXN2, UCHL3, VDAC1, VDAC3, WDR77, YIF1A, ZPR1
